oviduct epithelium development
Gallus gallus, Gene Ontology annotations

The progression of the oviduct epithelium over time from its initial formation to the mature structure. An oviduct is a tube through which an ova passes from the ovary to the uterus, or from the ovary to the outside of the organism. The oviduct epithelium is the specialized epithelium that lines the oviduct.

Identifier: GO:0035846
Parent terms: is a developmental process involved in reproduction; is a epithelium development; part of oviduct development
Aspect: biological process
Evidence codes: IDA direct assay

Genes annotated directly (1):
- GH (growth hormone): involved in, IDA PMID:24744268
